GO term: pentose-phosphate shunt, non-oxidative branch
Species: Gallus gallus
Database: Gene Ontology annotations
Description: The branch of the pentose-phosphate shunt which does not involve oxidation reactions. It comprises a series of sugar phosphate interconversions, starting with ribulose 5-P and producing fructose 6-P and glyceraldehyde 3-P.
Identifier: GO:0009052
Synonyms: pentose phosphate pathway, non-oxidative branch; pentose phosphate shunt, non-oxidative branch; pentose-phosphate pathway, non-oxidative branch
Parent terms: is a generation of precursor metabolites and energy; is a glyceraldehyde-3-phosphate metabolic process; part of pentose-phosphate shunt
Aspect: biological process
Evidence codes: IBA biological aspect of ancestor; IEA electronic annotation

Genes annotated directly (4):
- TALDO1 (transaldolase 1): involved in, IBA; IEA
- SHPK (sedoheptulokinase): involved in, IBA; IEA
- RPIA (ribose 5-phosphate isomerase A): involved in, IEA; IBA
- TKT (transketolase): involved in, IBA; IEA
